Set: PMC2639448__F1
Species: Homo sapiens
Database: Harmonizome dataset PFOCR Pathway Figure Associations 2023
Description: Intrafollicular predictors and regulators of oocyte quality within the oocyte-somatic cell regulatory loop (Pathway Figure Optical Character Recognition, )
Study: PMC2639448
Link: https://pfocr.wikipathways.org/figures/PMC2639448__F1.html
Set type: pathway

Genes (9):
- BMP15 (bone morphogenetic protein 15)
- GDF9 (growth differentiation factor 9)
- GREM1 (gremlin 1, DAN family BMP antagonist)
- HAS2 (hyaluronan synthase 2)
- PTGS2 (prostaglandin-endoperoxide synthase 2)
- SMAD1 (SMAD family member 1)
- SMAD2 (SMAD family member 2)
- SMAD3 (SMAD family member 3)
- SMAD5 (SMAD family member 5)
